hsa-miR-3678-5p
Homo sapiens, Harmonizome dataset TargetScan Predicted Nonconserved microRNA Targets

Link: http://www.targetscan.org/cgi-bin/targetscan/vert_70/targetscan.cgi?mirg=hsa-miR-3678-5p
Set type: microRNA
Association: target gene-microRNA associations predicted using nonconserved miRNA seed sequences
Measurement: association by computational motif search

Genes (27):
- TAP1 (transporter 1, ATP binding cassette subfamily B member)
- ETAA1 (ETAA1 activator of ATR kinase)
- SKIC8 (SKI8 subunit of superkiller complex)
- CXADR (CXADR cell adhesion molecule)
- ENPP1 (ectonucleotide pyrophosphatase/phosphodiesterase 1)
- PCDHB13 (protocadherin beta 13)
- GPR17 (G protein-coupled receptor 17)
- PPP2R3B (protein phosphatase 2 regulatory subunit B''beta)
- LIG4 (DNA ligase 4)
- RHBDF2 (rhomboid 5 homolog 2)
- EGLN3 (egl-9 family hypoxia inducible factor 3)
- PRDM6 (PR/SET domain 6)
- MTSS2 (MTSS I-BAR domain containing 2)
- ITGAV (integrin subunit alpha V)
- NSFL1C (NSFL1 cofactor)
- ZFAND1 (zinc finger AN1-type containing 1)
- ECE1 (endothelin converting enzyme 1)
- TPCN1 (two pore segment channel 1)
- WWP2 (WW domain containing E3 ubiquitin protein ligase 2)
- PSMD13 (proteasome 26S subunit, non-ATPase 13)
- GCSAM (germinal center associated signaling and motility)
- MCM10 (minichromosome maintenance 10 replication initiation factor)
- ITIH5 (inter-alpha-trypsin inhibitor heavy chain 5)
- PAX9 (paired box 9)
- MID1 (midline 1)
- SMC6 (structural maintenance of chromosomes 6)
- PHF20L1 (PHD finger protein 20 like 1)
